Organism: Caenorhabditis elegans
Source: Alliance of Genome Resources disease annotations
Evidence codes: IEA electronic annotation

Associated genes (1):
- rpoa-2 (DNA-directed RNA polymerase I subunit RPA2 homolog): implicated via orthology, IEA based on POLR1B (Hsa)

Disease: Treacher Collins syndrome 4
A Treacher Collins syndrome that is characterized by craniofacial dysmorphisms including downslanting palpebral fissures, malar and mandibular hypoplasia, and microtia and that has material basis in heterozygous mutation in the POLR1B gene on chromosome 2q14.
Identifier: DOID:0080792
Synonyms: POLR1B-RELATED CONDITION; TCS4
Parent terms: is a Treacher Collins syndrome
